tfiib
Homo sapiens, Harmonizome dataset GeneRIF Biological Term Annotations

Set type: biological term
Association: gene-biological term associations from literature-supported statements describing functions of genes
Measurement: association by literature curation

Genes (12):
CTDP1, GTF2B, GTF2F1, GTF2F2, LHCGR, MAF1, ORC6, POLR2A, SP3, TBP, TERC, TERT
